# positive regulation of growth hormone receptor signaling pathway

Organism: Rattus norvegicus
Source: Gene Ontology annotations
Aspect: biological process
Evidence codes: IEA electronic annotation; ISO sequence orthology

Any process that increases the rate, frequency or extent of the growth hormone receptor signaling pathway. The growth hormone receptor signaling pathway is the series of molecular signals generated as a consequence of growth hormone receptor binding to its physiological ligand.

Genes annotated directly (3):
- Jak2 (Janus kinase 2): involved in, IEA; ISO
- Adrm1 (ADRM1 26S proteasome ubiquitin receptor): involved in, ISO
- Mbd5 (methyl-CpG binding domain protein 5): acts upstream of or within, ISO

Identifier: GO:0060399
Synonyms: positive regulation of growth hormone receptor signalling pathway
Parent terms: is a positive regulation of signal transduction; is a regulation of growth hormone receptor signaling pathway
Regulates: positively regulates growth hormone receptor signaling pathway
